GO term: ERBB2-ERBB3 signaling pathway
Species: Sus scrofa
Database: Gene Ontology annotations
Description: The series of molecular signals initiated by binding of a ligand to a ERBB3 receptor on the surface of a cell, followed by transmission of the signal by a heterodimeric complex of ERBB2 and ERBB3. ERBB2, which does not bind any known ligand, is activated through formation of a heterodimer with another ligand-activated ERBB family member such as ERBB3. ERBB3 also has impaired kinase activity and relies on ERBB2 for activation and signal transmission.
Identifier: GO:0038133
Synonyms: ERBB2-ERBB3 signalling pathway; HER2-HER3 signaling pathway
Parent terms: is a ERBB2 signaling pathway; is a ERBB3 signaling pathway
Aspect: biological process
Evidence codes: IEA electronic annotation

Genes annotated directly: involved in, IEA (5):
- ERBB2 (erb-b2 receptor tyrosine kinase 2)
- MAP2K1 (mitogen-activated protein kinase kinase 1)
- MAPK3 (mitogen-activated protein kinase 3)
- RAF1 (Raf-1 proto-oncogene, serine/threonine kinase)
- ERBB3 (erb-b2 receptor tyrosine kinase 3)
